Organism: Homo sapiens
Source: ChEA3 tissue library, retina
Content: genes co-expressed with the factor in samples of this tissue

Co-expressed genes (300):
DMRTA2 SOX1 ADRA2A TMEM100 FOXE3 MMP10 RHOU CPAMD8 HCG22 GJB2 CCL21 KRT5 SCEL APOD KRT24 HCAR2 UPK1B TACSTD2 CLCA2 COL17A1 MYOC ADH7 CRYBA1 FABP5P7 ETNPPL
KRT12 SERPING1 CRYBB2 ST14 AQP5 LYVE1 CRYGS CRYBA2 S100A14 CRYBA4 CLDN8 PLA2G2A LYPD3 CHI3L2 GJA8 CALML3 MIP HCAR3 LAD1 KIAA0040 MARCO IGHV4-55 BFSP2 ANGPTL7 CRYBB3
BFSP1 AQP7P5 CSTA CLCA4 CRYBB1 GJB6 CEACAM6 GPR15LG APOBEC3A EHF UPK3BL1 MUC21 KERA LGALS7 VGLL1 GJA3 CHI3L1 TMEM273 IGHV1-58 CALML5 TMEM114 DSG3 ALOX15B RGS2 ALDH1A1
DSG1 MMP3 CBLC IL1RN TNS4 S100A9 KRT3 MPZL2 GNA15 CXCL17 AEBP1 CEACAM5 RSPO4 CSRP2 FAM3D TMPRSS11D KRT13 LGSN CRYGD KRT14 PTK6 TP63 OVOL1 AL031664.1 GPHB5
F5 AQP3 TSC22D1 HSD11B1 SAA1 RBBP8NL TMPRSS4 LIM2 AGR2 C1orf116 CERS3 IFITM1 IL20RB RP11-380D15.2 ESRP1 LGALS7B SLC34A2 CRYGB GJB5 FGFBP1 SERPINB3 ALDH3A1 ERICH5 VIT FMO2
SCUBE1 OR7C1 EMILIN2 CRNN CYP1B1 EVPL RARRES1 OPTC SAT1 LY6D SPRR3 OR4A16 KRT16P4 RP11-597M17.2 TGFB3 PLVAP MYH11 SPRR2A DEFB4A CRCT1 SPRR1A SPRR1B CAMP KRT6A OR4A12P
KRT6C IRF6 DEFB4B IGHV3OR16-8 MFSD6L SPRR2E KRT6B PI3 EDN3 SYNPO2 TRBJ1-4 SPRR2D LMX1B CCKAR SLC6A14 IGHV3-65 KRT16 CTC-518B2.8 MT1CP SCARA5 FABP5 UNC93A TGM1 KRT17 SELENOP
TRIM29 CH17-212P11.5 DCN UGT1A3 FAM20A GALNT3 OTOP2 CFB KRTDAP IRAG1 ZNF750 IGHV1-45 LENEP RNASEH2CP1 EPS8L1 YWHAEP7 TRAV28 DEFB104A SCNN1A RP11-96J19.1 AL365273.1 GRP IRF4 KRT15 RP11-483E23.5
CSF3 POU5F1P7 HGD CAPNS2 SAA2 XDH MMP27 CCL23 AC007742.3 ELOCP26 TRAV20 FAT2 SLPI CRYGA TRAV8-4 RP11-511B23.4 MLANA CLDN17 MSMB BOLA3P2 BCAS1 RAB28P3 SIGLEC1 F13A1 PLPP3
DEFB1 VCAM1 AOC2 CHRM3 TSPAN1 CHL1 MT1A AOC3 CEACAM4 PPP1R12B B3GNT3 KRT4 MRC1 RP11-123G9.1 PRYP4 SYT8 IL20RA DSC2 PITX2 SDR16C5 EGLN3 DUOXA1 ITGB6 IGF2 RP11-552J9.1
TMIE CXCL14 SLC13A4 PPP1R1B GNAL PPP1R14C ATP6V1C2 SIGLEC7 PITPNC1 SIGLEC12 MUC22 CH507-152C13.3 CYP4F32P MUC15 DAPL1 PRELP RBP4 ANP32BP2 CD163 COL21A1 SPRR2G EIF4E3 RP11-123J14.1 CRISPLD2 DSP
KRT27 WNT1 GPR101 RP11-244E17.1 SLAMF6P1 SPATA20P1 SUPT20HL2 CTD-2515C13.1 S100A8 GPR87 CNFN HPGD ZNF886P FGFBP2 KLK5 TMEM150C SPINK5 ISLR IVL VAMP8 STEAP4 SPTSSA RASSF6 MYOCD TNFSF10

Transcription factor: MAFB (MAF bZIP transcription factor B)
